tissue regeneration (GO:0042246)
Homo sapiens, miEAA, GO Annotations indirect mature

microRNAs (153):
hsa-miR-6504-3p, hsa-miR-92b-3p, hsa-miR-155-5p, hsa-miR-1234-3p, hsa-miR-20b-5p, hsa-miR-1207-5p, hsa-miR-4492, hsa-miR-541-5p, hsa-miR-5089-5p, hsa-miR-1260b, hsa-miR-3916, hsa-miR-1260a, hsa-miR-520a-3p, hsa-miR-188-3p, hsa-miR-373-3p, hsa-miR-106b-5p, hsa-miR-6836-5p, hsa-miR-3714, hsa-miR-4489, hsa-miR-1343-5p, hsa-miR-4722-3p, hsa-miR-8089, hsa-miR-512-3p, hsa-miR-551b-5p, hsa-miR-26b-5p,
hsa-miR-6813-3p, hsa-miR-3125, hsa-miR-6856-5p, hsa-miR-302e, hsa-miR-302c-3p, hsa-miR-23b-5p, hsa-miR-520e-3p, hsa-miR-186-3p, hsa-miR-619-5p, hsa-miR-3151-5p, hsa-miR-17-5p, hsa-miR-6807-5p, hsa-miR-6758-5p, hsa-miR-6878-3p, hsa-miR-6824-5p, hsa-miR-6862-3p, hsa-miR-605-3p, hsa-miR-6825-5p, hsa-miR-3162-3p, hsa-miR-6766-5p, hsa-miR-4790-3p, hsa-miR-382-3p, hsa-miR-6132, hsa-miR-4651, hsa-miR-4253,
hsa-miR-520b-3p, hsa-miR-6506-5p, hsa-miR-1229-3p, hsa-miR-4757-5p, hsa-miR-141-5p, hsa-miR-5571-5p, hsa-miR-6875-5p, hsa-miR-6859-5p, hsa-miR-6784-3p, hsa-miR-6808-5p, hsa-let-7f-5p, hsa-miR-320d, hsa-miR-92a-2-5p, hsa-miR-485-5p, hsa-miR-1470, hsa-miR-3175, hsa-miR-4456, hsa-miR-6873-5p, hsa-miR-940, hsa-miR-320a-3p, hsa-miR-363-3p, hsa-miR-20a-5p, hsa-miR-6778-3p, hsa-miR-6756-5p, hsa-miR-6865-3p,
hsa-miR-3159, hsa-miR-1976, hsa-miR-3614-5p, hsa-miR-5001-5p, hsa-miR-5589-5p, hsa-miR-302d-3p, hsa-miR-4780, hsa-miR-4279, hsa-miR-7151-3p, hsa-miR-6839-5p, hsa-miR-4429, hsa-miR-520h, hsa-miR-608, hsa-miR-762, hsa-miR-7845-5p, hsa-miR-3620-3p, hsa-miR-6747-3p, hsa-miR-6862-5p, hsa-miR-890, hsa-miR-4740-3p, hsa-miR-6763-5p, hsa-miR-3166, hsa-miR-212-5p, hsa-miR-320c, hsa-miR-320b,
hsa-miR-1324, hsa-miR-503-3p, hsa-miR-520g-3p, hsa-miR-6744-3p, hsa-miR-1287-5p, hsa-miR-150-5p, hsa-miR-9-3p, hsa-miR-302b-3p, hsa-miR-4498, hsa-miR-5787, hsa-miR-3156-3p, hsa-miR-4438, hsa-miR-3126-5p, hsa-miR-6769b-5p, hsa-miR-541-3p, hsa-miR-23a-5p, hsa-miR-654-5p, hsa-miR-4469, hsa-miR-939-5p, hsa-miR-340-5p, hsa-miR-6861-5p, hsa-miR-4761-3p, hsa-miR-7107-5p, hsa-miR-526b-3p, hsa-miR-378j,
hsa-miR-6789-5p, hsa-miR-6782-5p, hsa-miR-6769a-5p, hsa-miR-3135b, hsa-miR-4278, hsa-miR-4731-5p, hsa-miR-1224-3p, hsa-miR-6893-5p, hsa-miR-519d-3p, hsa-miR-4283, hsa-miR-302a-3p, hsa-miR-520d-3p, hsa-miR-4468, hsa-miR-106a-5p, hsa-miR-124-3p, hsa-miR-4700-5p, hsa-miR-372-3p, hsa-miR-93-5p, hsa-miR-101-5p, hsa-miR-4763-3p, hsa-miR-498-5p, hsa-miR-520c-3p, hsa-miR-6727-3p, hsa-miR-4667-3p, hsa-miR-4505,
hsa-miR-185-3p, hsa-miR-4667-5p, hsa-miR-3150a-3p
